# gland cell

Organism: Caenorhabditis elegans
Source: WormBase anatomy annotations
Further genes annotated only to more specific terms: 2484

A variety of very different cell types which share cytoplasmic features (such as large membrane-bound granules) that suggest a role in secretion, thus termed gland cells.

Genes expressed here (4):
- hpx-2 (Heme peroxidase 2 light chain): WBPaper00056090
- pnc-1 (nicotinamidase): WBPaper00045161
- smim-14 (Small integral membrane protein 14): WBPaper00044287
- snap-29 (Soluble NSF attachment protein 29): WBPaper00038394

Identifier: WBbt:0003670
Parent terms: is a Cell
Child terms with annotated genes: excretory gland cell (586); pharyngeal gland cell (917); rectal gland cell (1295)
